Organism: Homo sapiens
Source: Probes & Drugs

Targets (12):
- ALDH1A1 (aldehyde dehydrogenase 1 family member A1): biochemical pActivity 4.65
- CASP1 (caspase 1): biochemical pActivity 4.9
- CASP7 (caspase 7): biochemical pActivity 4.9
- GAA (alpha glucosidase): biochemical pActivity 4.62
- GLA (galactosidase alpha): biochemical pActivity 4.45
- HPGD (15-hydroxyprostaglandin dehydrogenase): biochemical pActivity 4.6
- HSD17B10 (hydroxysteroid 17-beta dehydrogenase 10): biochemical pActivity 5.35
- IMPA1 (inositol monophosphatase 1): biochemical pActivity 4.95
- KDM4E (lysine demethylase 4E): biochemical pActivity 5.5
- LEF: biochemical pActivity 5.0
- LMNA (lamin A/C): biochemical pActivity 7.7
- M1AAP: biochemical pActivity 4.48

Compound: PD230040
